Organism: Homo sapiens
Source: Harmonizome
Sets of proteins targeted by drugs by data aggregation

## LOPINAVIR
Genes: ZSCAN25, ABCB1, SMAD3, NFE2L2

## CANERTINIB DIHYDROCHLORIDE
Genes: CXCL8, ERBB4, AKT1, ERBB2, EGFR

## GSK2801
Genes: BAZ2A, BAZ2B

## MK-7725
Genes: BRS3

## NORADRENALINE
A catecholamine in which C-1 of the aminoethyl side-chain is hydroxy-substituted. (Chemical Entities of Biological Interest Ontology, CHEBI_33569)
Genes: DRD5, ADRB1, ADRB2, DRD1

## BV-6
Genes: BIRC2, XIAP

## CB-13
Genes: CNR2, CNR1

## BENZOXATHIAN
Genes: ARSA, DRD1

## DESONIDE
Triamcinolone acetonide with hydrogen instead of the fluorine substituent at position 9. A corticosteroid anti-inflammatory, it is used topically as a cream, ointment or lotion for the treatment of various skin disorders. (Chemical Entities of Biological Interest Ontology, CHEBI_204734)
Genes: ANXA1, NR3C1, AR

## METRIBOLONE
Genes: AR

## MITIGLINIDE CALCIUM DIHYDRATE
Genes: ABCC8, KCNJ11

## A-910
Genes: MERTK, TYRO3, AXL

## TRV023
Genes: AGTR1

## NITRALIN
Genes: AR

## CHF-6366
Genes: CHRM3, ADRB2

## DIMINAZENE
A triazene derivative that is triazene in which each of the terminal nitrogens is substituted by a 4-carbamimidoylphenyl group. (Chemical Entities of Biological Interest Ontology, CHEBI_81724)
Genes: ASIC2, ASIC3, ASIC1

## NEOSTIGMINE
A quaternary ammonium ion comprising an anilinium ion core having three methyl substituents on the aniline nitrogen, and a 3-[(dimethylcarbamoyl)oxy] substituent at position 3. It is a parasympathomimetic which acts as a reversible acetylcholinesterase inhibitor. (Chemical Entities of Biological Interest Ontology, CHEBI_7514)
Genes: ACHE

## FLUDIOXONIL
A member of the class of benzodioxoles that is 2,2-difluoro-1,3-benzodioxole substituted at position 4 by a 3-cyanopyrrol-4-yl group. A fungicide seed treatment for control of a range of diseases including Fusarium, Rhizoctonia and Alternaria. (Chemical Entities of Biological Interest Ontology, CHEBI_81763)
Genes: RXRA, PPARG, AR

## SARALASIN ACETATE
Genes: AGTR1

## GAVILIMOMAB
Genes: BSG

## MOZAVAPTAN
Genes: AVPR1B, AVPR2, AVPR1A

## CHLORPHRIFOS OXON
Genes: PPARD

## BENZOPHENONE
Genes: ALDH1A1, AR

## PLX-7486
Genes: NTRK3, NTRK2, CSF1R, NTRK1

## UGR 9-1
Genes: ASIC3

## AM095
Genes: LPAR1

## NF157
Genes: P2RY11

## SK5527
Genes: CRBN, AURKA

## MK-5108
Genes: SMARCA4, AURKC, AURKA, AURKB

## M0002
Genes: AVPR2


Collection: DGIdb Drug Targets 2026
